NUDT19 (Homo sapiens): relations recorded in curated interaction databases

NUDT19 interacts with AARS2 (BioGRID) [PMID 34079125]; ACAD9 (BioGRID) [PMID 32877691]; ACE2 (BioGRID) [PMID 34709727]; ACOT1 (BioGRID) [PMID 35831314]; ACSM3 (BioGRID) [PMID 33961781]; ACSM5 (IntAct/BioGRID) [PMID 28514442]; ADH5 (BioGRID) [PMID 35831314]; AGPS (BioGRID) [PMID 34079125]; AIFM1 (IntAct/BioGRID) [PMID 29568061, 34079125]; AK1 (BioGRID) [PMID 31536960]; AK2 (BioGRID) [PMID 31536960]; AK3 (BioGRID) [PMID 31536960]; AK4 (BioGRID) [PMID 31536960]; AKAP1 (BioGRID) [PMID 32877691, 34079125]; AKR1C3 (BioGRID) [PMID 35831314]; ALK (IntAct/BioGRID) [PMID 35384245]; ANAPC2 (BioGRID) [PMID 34079125]; AUH (BioGRID) [PMID 32877691]; BCL2L14 (IntAct/BioGRID) [PMID 30833792]; BPNT1 (IntAct/BioGRID) [PMID 28514442, 33961781]; BROX (BioGRID) [PMID 35831314]; C1QBP (BioGRID) [PMID 32877691]; CAT (IntAct/BioGRID) [PMID 29568061]; CCDC6 (BioGRID) [PMID 35384245]; CCDC90B (BioGRID) [PMID 32877691].
NUDT19 interacts with CCNF (BioGRID) [PMID 36114006]; CEP19 (IntAct/BioGRID) [PMID 26638075]; CLPP (BioGRID) [PMID 31056398, 32628020]; COX14 (IntAct/BioGRID) [PMID 29568061]; CRYZ (BioGRID) [PMID 32877691, 35831314]; CS (BioGRID) [PMID 34079125]; CSTB (BioGRID) [PMID 35831314]; DEFA5 (IntAct/BioGRID) [PMID 28514442, 33961781]; DNAJA2 (BioGRID) [PMID 33957083]; DNAJC12 (BioGRID) [PMID 33957083]; DNAJC7 (BioGRID) [PMID 33957083]; EPHA2 (IntAct/BioGRID) [PMID 35384245]; EPHA5 (IntAct/BioGRID) [PMID 35384245]; EPHA8 (IntAct/BioGRID) [PMID 35384245]; EPHB2 (IntAct/BioGRID) [PMID 35384245]; EXD2 (BioGRID) [PMID 32877691]; FABP5 (BioGRID) [PMID 35831314]; FASTKD5 (BioGRID) [PMID 32877691]; FGFR1 (IntAct/BioGRID) [PMID 35384245]; FGFR4 (IntAct/BioGRID) [PMID 35384245]; FKBP1A (BioGRID) [PMID 35831314]; FLT4 (IntAct/BioGRID) [PMID 35384245]; FXN (BioGRID) [PMID 31536960]; GABARAPL2 (BioGRID) [PMID 31536960]; GARRE1 (BioGRID) [PMID 29395067].
NUDT19 interacts with GATD3 (BioGRID) [PMID 32877691]; GFAP (BioGRID) [PMID 34079125]; GIMAP8 (BioGRID) [PMID 31536960]; GRSF1 (BioGRID) [PMID 29395067]; GUK1 (BioGRID) [PMID 31536960]; HAX1 (BioGRID) [PMID 32877691]; HINT2 (BioGRID) [PMID 32877691]; HSD3B7 (BioGRID) [PMID 34079125]; HSPD1 (IntAct/BioGRID) [PMID 28514442, 29568061, 33961781]; IMMP1L (IntAct/BioGRID) [PMID 31617661]; IMMP2L (IntAct/BioGRID) [PMID 31617661]; IRF2 (IntAct/BioGRID) [PMID 30833792]; KRT19 (BioGRID) [PMID 34079125]; LACTB (IntAct/BioGRID) [PMID 31617661]; LACTB2 (BioGRID) [PMID 35831314]; LAMTOR1 (BioGRID) [PMID 34079125]; LRRC61 (BioGRID) [PMID 33957083]; LRRK2 (IntAct) [PMID 31046837]; LZTS2 (BioGRID) [PMID 29395067]; MCUR1 (BioGRID) [PMID 32877691]; MRPL11 (BioGRID) [PMID 32877691]; MRPS12 (BioGRID) [PMID 32877691]; MRPS24 (BioGRID) [PMID 33961781]; MSRB3 (BioGRID) [PMID 31536960]; MTCH2 (BioGRID) [PMID 32877691].
NUDT19 interacts with MTG2 (BioGRID) [PMID 32877691]; MTIF2 (BioGRID) [PMID 32877691]; MTRF1L (BioGRID) [PMID 32877691]; MTRFR (BioGRID) [PMID 32877691]; MUSK (IntAct/BioGRID) [PMID 35384245]; MYDGF (BioGRID) [PMID 35831314]; NDUFAF4 (BioGRID) [PMID 27499296]; NDUFS7 (BioGRID) [PMID 33961781]; NHERF2 (BioGRID) [PMID 22939629]; NIPSNAP3A (BioGRID) [PMID 33961781]; NIT1 (IntAct/BioGRID) [PMID 28514442, 33961781]; NIT2 (BioGRID) [PMID 35831314]; NPC2 (BioGRID) [PMID 22939629]; NT5C3A (IntAct/BioGRID) [PMID 30833792]; NTRK3 (IntAct/BioGRID) [PMID 35384245]; OTC (BioGRID) [PMID 32877691]; OXLD1 (IntAct/BioGRID) [PMID 26186194, 28514442]; PCM1 (BioGRID) [PMID 35384245]; PDHA1 (BioGRID) [PMID 34079125]; PDK1 (IntAct/BioGRID) [PMID 29568061]; PEX5 (BioGRID) [PMID 20178365]; PHB2 (BioGRID) [PMID 34079125]; PMPCA (BioGRID) [PMID 32877691]; POLR2C (BioGRID) [PMID 34079125]; PPIL1 (BioGRID) [PMID 35831314].
NUDT19 interacts with PRDX5 (BioGRID) [PMID 31536960]; PRKN (BioGRID) [PMID 35256949, 35509820]; PRPH (BioGRID) [PMID 34079125]; PTRHD1 (BioGRID) [PMID 31536960]; PUM1 (BioGRID) [PMID 29395067]; RBM47 (BioGRID) [PMID 29395067]; RCC1L (BioGRID) [PMID 27499296]; RET (IntAct/BioGRID) [PMID 35384245]; RFK (BioGRID) [PMID 35831314]; RIDA (BioGRID) [PMID 35831314]; ROR2 (IntAct/BioGRID) [PMID 35384245]; RPUSD4 (BioGRID) [PMID 32877691]; RYK (IntAct/BioGRID) [PMID 35384245]; SEPTIN10 (BioGRID) [PMID 34079125]; SLC25A41 (IntAct/BioGRID) [PMID 26186194, 28514442, 33961781]; SQOR (BioGRID) [PMID 31536960]; SQSTM1 (BioGRID) [PMID 34079125]; SSBP1 (BioGRID) [PMID 32877691]; STAU1 (BioGRID) [PMID 29395067]; STK38L (IntAct) [PMID 30108113]; SURF1 (BioGRID) [PMID 32877691]; TCOF1 (BioGRID) [PMID 31536960]; TGOLN2 (IntAct/BioGRID) [PMID 29568061]; TNFRSF10A (IntAct/BioGRID) [PMID 30833792]; TOMM20 (IntAct/BioGRID) [PMID 29568061].
NUDT19 interacts with TOP3B (BioGRID) [PMID 34709727]; TRIM67 (BioGRID) [PMID 36215168]; TRUB2 (BioGRID) [PMID 32877691]; TSFM (BioGRID) [PMID 32877691]; TUFM (BioGRID) [PMID 32877691]; TXN (BioGRID) [PMID 31536960]; TXN2 (BioGRID) [PMID 31536960]; UQCRFS1 (BioGRID) [PMID 33961781]; VAC14 (BioGRID) [PMID 33961781]; VPS33A (BioGRID) [PMID 29778605]; YBEY (IntAct/BioGRID) [PMID 28514442].